Organism: Homo sapiens
Source: Harmonizome dataset GO Biological Process Annotations 2025
Set type: biological process
Association: gene-biological process associations from curated gene annotations
Measurement: association by literature curation

Genes (8):
GPC1, SGSH, ADAMTS12, GLB1, IDUA, NAGLU, HPSE, GNS

Gene set: proteoglycan catabolic process
The chemical reactions and pathways resulting in the breakdown of proteoglycans, any glycoprotein in which the carbohydrate units are glycosaminoglycans. (Gene Ontology, GO_0030167)
Link: http://amigo.geneontology.org/amigo/term/GO:0030167
